Organism: Homo sapiens
Source: Gene Ontology annotations
Aspect: biological process
Evidence codes: IDA direct assay; IEA electronic annotation

Genes annotated directly (2):
- PARK7 (Parkinsonism associated deglycase): involved in, IDA PMID:22523093
- GLO1 (glyoxalase I): involved in, IEA

Shown not to apply (1):
- PARK7 : involved in, IDA PMID:27903648

Further genes annotated to more specific terms (4):
- PNKD (PNKD metallo-beta-lactamase domain containing)
- GATD1 (glutamine amidotransferase class 1 domain containing 1)
- TPI1 (triosephosphate isomerase 1)
- HAGH (hydroxyacylglutathione hydrolase)

GO term: methylglyoxal metabolic process
The chemical reactions and pathways involving methylglyoxal, CH3-CO-CHO, the aldehyde of pyruvic acid.
Identifier: GO:0009438
Synonyms: methylglyoxal metabolism
Parent terms: is a aldehyde metabolic process; is a ketone metabolic process
Child terms with annotated genes: methylglyoxal biosynthetic process (1); methylglyoxal catabolic process (4)
